Relations of Homo sapiens ZNF699 in curated interaction databases, through Pathway Commons

ZNF699 interacts with DCUN1D1 (IntAct/BioGRID) [PMID 21145461]; DVL3 (IntAct/BioGRID) [PMID 32296183]; EFEMP2 (IntAct/BioGRID) [PMID 32296183]; HEXIM2 (IntAct/BioGRID) [PMID 32296183]; HRC (IntAct/BioGRID) [PMID 32296183]; KRTAP10-3 (BioGRID) [PMID 25416956]; KRTAP10-9 (IntAct/BioGRID) [PMID 25416956]; OR52B2 (BioGRID) [PMID 33961781]; SRRM4 (IntAct/BioGRID) [PMID 32296183]; TRIM28 (BioGRID) [PMID 33961781]; VIRMA (BioGRID) [PMID 29507755].